Organism: Mus musculus
Source: miEAA, miRTarBase mature

microRNAs (6):
mmu-miR-451a, mmu-miR-1264-3p, mmu-miR-338-5p, mmu-miR-223-3p, mmu-miR-30e-5p, mmu-miR-17-5p

microRNA set: Ankrd17
